Organism: Homo sapiens
Source: Harmonizome dataset COMPARTMENTS Curated Protein Localization Evidence Scores 2025
Set type: cellular component
Association: protein-cellular component associations by integrating evidence from manual literature curation
Measurement: association by literature curation

Genes (10):
- APOA5 (apolipoprotein A5)
- APOC2 (apolipoprotein C2)
- APOA4 (apolipoprotein A4)
- APOH (apolipoprotein H)
- APOB (apolipoprotein B)
- APOE (apolipoprotein E)
- APOC1 (apolipoprotein C1)
- APOC3 (apolipoprotein C3)
- APOA2 (apolipoprotein A2)
- APOA1 (apolipoprotein A1)

Gene set: Chylomicron
A large lipoprotein particle (diameter 75-1200 nm) composed of a central core of triglycerides and cholesterol surrounded by a protein-phospholipid coating. The proteins include one molecule of apolipoprotein B-48 and may include a variety of apolipoproteins, including APOAs, APOCs and APOE. Chylomicrons are found in blood or lymph and carry lipids from the intestines into other body tissues. (Gene Ontology, GO_0042627)
Link: http://amigo.geneontology.org/amigo/term/GO:0042627
